PROP1 (PROP paired-like homeobox 1)
Homo sapiens, ChEA3 tissue library, skin

Content: genes co-expressed with the factor in samples of this tissue

Co-expressed genes (300):
CTD-2358C21.2, COX6B1P2, TSPY13P, UBQLN1P1, RP4-630C24.1, CTA-369K23.1, TSPY1, IGHD3-16, AC016696.1, IGHV1OR16-1, TNP2, ENPP7P9, RP11-81A1.8, RP5-1014O16.1, RP5-1014O16.9, WFDC9, RP11-88L20.1, KLF2P3, RPS12P10, CLUHP1, RP11-627K11.5, SPAG11A, RP11-529A4.12, OPN1LW, RP11-232A1.2,
RBMY2XP, AC005626.3, FOXI2, CAPNS1P1, AP005242.1, AC079325.6, OR8I1P, RP11-688D15.2, RP1-13D10.2, VENTXP7, RP11-131M6.3, RP11-1379J22.7, MTCO1P52, ARAFP1, C7orf33, CTC-369M3.1, ASB10, RP11-399L7.3, SLC25A20P1, REG3A, MARK2P14, RP11-386M24.5, FKBP4P8, OR2A12, HBBP1,
RP11-775E10.1, RTP1, MEP1AP4, SAGE4P, IRF5P1, RP11-8L8.1, RP11-393N21.1, OR4A13P, TRPC6P1, OR5G1P, RP11-294C11.7, FEM1AP4, CELA1, MTCO2P32, IL31, RP11-203M5.6, FGF21, RP11-632K21.6, RP5-1025A1.2, OR10D5P, RP11-747H12.1, TBATA, REG1A, SIGLECL1, RP11-598O8.1,
MTCO1P30, TSPY11P, PABPC1P8, RP11-597A11.3, OR5J1P, CTC-422A18.1, SBK3, GPR139, MRPS16P2, RPS29P26, CEACAM20, RPL6P5, AP000889.1, OR1P1, AC017028.1, CD177P1, PGBD4P1, MMP26, AC026369.1, OR2T7, GP9, RP11-548K12.5, LCNL1, OR2M5, RP1-202I21.3,
DUX4L52, WASF1P1, ATP5F1AP4, CICP8, SIGLEC28P, RP11-432M8.5, OR5B2, ZNF847P, TRPC7, CACNG3, AF146191.8, MTND4P2, CICP24, USP17L11, RP11-438O11.1, CRIPTOP5, NXPE2P1, CH507-9B2.2, KRT18P16, RP11-14I2.2, SLC29A4P2, NBPF21P, RP11-146P2.1, IGHVIV-44-1, LL22NC03-23C6.15,
SRMP1, LL22NC03-84E4.13, RP11-419N10.5, NANOS2, TSPY8, CDC14C, GRPEL2P3, OR8D4, AC136616.3, OR10C1, RP11-670N15.2, CEACAMP5, IGKV2-23, OR13A1, YBX1P5, RP3-406A7.1, OR8K2P, CTRB1, RP11-12A20.8, TUBA5P, IMMP1LP3, RP3-369A17.2, CICP17, MOXD2P, NDUFA3P6,
ABHD17AP8, PHB1P20, PRR23D1, DUX4L16, RP11-478C6.1, Z95704.3, ATP6V1G1P2, RP11-147B8.4, OR2L9P, PTBP1P, TKTL2, SALL1P1, OR5T2, RP11-361M10.3, PRR23D2, IGHV3-76, TLR9, USP17L10, CH507-254M2.6, GPR152, RP11-432M8.21, CDK2AP2P2, SPANXN1, RP11-504E21.1, CTC-260E6.7,
RP11-310K10.1, AC026150.6, SIX6, MC3R, VN1R32P, HTR3C, FAM90A24, AC018865.5, CACNG2, RP11-321E2.6, RP11-665E10.1, ITIH1, AC006335.6, IGKV1D-37, CTB-60E11.11, LINGO4, CLUHP5, CTD-2267D19.7, NPAP1P7, KRT125P, RP11-432M8.4, RP11-812E19.12, ANHX, PPP1R10P1, RP1-298M8.1,
RP11-960H2.1, OR6Y1, RP11-1315F8.2, CDY2B, RBMY1A1, TTTY25P, OPALIN, NBEAP1, RP11-1236K1.8, OR56A4, CTD-2557P19.4, GLDCP1, GABRB2, IGKV2D-14, TRBV15, OR2AE1, RNASEH1P1, KCNK10, ARF1P1, CIB3, TSPY12P, CT476828.21, CT476828.5, C20orf173, RP11-40B20.1,
TUBB7P, IL25, RP11-91K8.4, RP11-45H22.1, OR7E93P, REG3G, HEATR9, DMP1, NXPH3, AC018712.2, RP11-368M16.6, OR52Y1P, CDY7P, RP11-472G23.3, RP11-92C4.4, CA5AP1, RP11-293F5.8, HNRNPA1P9, RHO, REG4, OR5AN2P, HNRNPA3P5, MRPS31P1, MUC2, RP11-567B20.2,
OR3B1P, OR7E96P, CKS1BP5, CCDC87, ANKRD60, OR5AP2, MESP1, RP11-1100L3.4, GOLGA8Q, RP11-134E15.1, PRSS29P, HTR6, RP11-274J2.1, RP11-97I14.1, OR13Z1P, ATG3P1, RETNLB, ISM2, RP11-441G8.1, OPN4, RP11-449D8.3, ARHGAP23P1, AC109344.1, RP11-429O2.1, FAM27E4,
RP11-368J21.4, AC114755.3, AC117947.1, CNBD1, OR2V1, RP11-986E7.2, RP11-632K20.6, ZNRF2P2, ALOX15P2, NDUFA3P3, AC079780.3, BPIFA4P, SHC2, ZSWIM5P2, FLRT1, PGA4, RP11-420K14.2, MAGEB6, RP11-192B18.1, AC243790.1, USP17L18, EVX1, CBLN2, MUC13, RP11-3K16.1
